Organism: Homo sapiens
Source: ChEA3 tissue library, breast
Content: genes co-expressed with the factor in samples of this tissue

Co-expressed genes (300):
CNNM2, RP11-179A10.2, RP11-484L7.1, LCMT2, LRRC69, PLEKHA3, RP11-324H7.1, RP11-38O23.4, RP11-354K4.1, RPSAP48, RP11-290O12.1, NABP1, SLITRK5, VDAC1P8, MAFF, CADM1, ING2, TNFSF13B, NCALD, PIN4, SLC60A2P1, PHACTR1, SLC4A1, Z97634.3, CATSPERH,
TIMM8B, RPS6KA6, BTN3A2, EME1, FAM133DP, SOX11, RPS26, RPL37A, SHOX, POLR3GL, GDPGP1, RP11-631M6.2, AC133965.1, HMGB1P21, ATAD3C, CLDN22, WBP4, RPL31P11, GTF2H5, CTC-554D6.1, TTF1, CHRNE, EEF1A1P31, METAP2, SLITRK4,
CWC15, KCNJ15, LYAR, PCDHGA10, SLITRK2, RNF168, RGS16, PLD4, MESD, RP11-154D6.2, HMGB1P3, RAD54L2, ZNF502, RTF1, UQCR11, NEDD4L, FRG1, CCDC34, UQCC5, LDHC, TMEM223, RP11-358L22.2, RHOQP1, PTGDR2, MMP24,
GTF2IRD1P1, RDH11, GOLGA6L10, PAQR7, ATP6V1E2, PAFAH1B2, NUDCD2, ANKRD20A4P, UPF3AP2, DPP6, DNMT3A, TRIM13, ZSWIM7, TOMM7, MMAB, RP11-673C5.1, KCNJ3, AC006509.7, PALS2, HEPACAM, IL1RAPL1, RP1-272E8.1, MLLT3, TAOK3, RP11-8L18.2,
RAB12, AP4M1, RP4-814D15.2, TBC1D3I, CTC-479C5.12, EIF5AL1, GPANK1, UQCC3, RP11-560B16.5, IL19, SREK1IP1, LSMEM2, RP11-454F8.2, ZNG1C, ANKRD20A1, GLTP, FOXP1, RSPH9, MRPS31, RPL34, PHKG1, UBXN11, CHMP3, CTC-563A5.4, TCEAL9,
MCMDC2, EYA1, TM4SF20, RPSAP52, SYF2, ANAPC11, OSBPL6, RP11-123C21.2, HMGN1P3, CIRSR, DRC12, P2RY11, SNRNP27, AC005752.10, MC5R, GMFB, SNRNP35, NUCLEOLINP1, PAQR8, TTL, TTC1, TMEM258, BRD7, HMGN5, U47924.6,
SNX21, XAGE1B, ZCCHC17, CENPS, POFUT4, URAHP, PPT2-EGFL8, CCNI2, GRK4, SPATA17, CFAP107, RPS15AP10, CORT, DYNC2I1, SCYL3, PDK1, KRTAP4-16, NDUFS6, TVP23A, TAF10, CEP41, SMIM10L1, BCORP1, IRF2BPL, XXBAC-BCX105D18.9,
LYPD4, RNASEK-C17orf49, PCBD2, CTD-3199J23.6, AC013470.8, DDX27, DND1, RP11-2J18.1, PSMG4, NDUFAF2, PET100, ARG2, MIA2, SIX3, C3orf62, CWF19L2, SLU7, RP11-480O10.2, ARHGEF26, FAM133A, NRDE2, KCNJ2, ACOT13, MEA1, RP3-511B24.5,
AC098614.2, CCDC180, POLR2L, AGBL3, FIP1L1, NOL7, MYO10, BLACE, MRGBP, NDUFA3, RIOK1, MRPL14, C5orf63, PWP1, MOSMO, RP11-345K20.2, STAG2, RP11-1060J15.5, USP27X, ZNF302, GAD2, NACA4P, FMC1, ZNF121, RP11-451G4.2,
PRELID2, HMGN1P8, OR7E13P, NKAPD1, FUZ, RP11-24B13.2, ANK3, AC027612.6, GPM6A, BICC1, CCDC25, SNRPD1, RP11-628J14.1, LENG1, DCAF8L2, CDIN1, CTD-2062F14.2, FRG1BP, BEX5, RP11-345J4.5, CCDC107, CHCHD1, NMT2, PLAG1, SRGAP1,
DLEC1, MED19, RAB13, HABP4, RP11-134F2.8, AK1, SNRPF, ECE2, RPLP0P2, EIF3J, CLSPN, C1orf35, PGM2L1, WNT2B, EIF2S2, DALRD3, STIMATE-MUSTN1, ZFP91-CNTF, COL19A1, TMEM53, MPHOSPH8, CRIPT, SMAGP, RPL36AL, GTF2F2,
AP000568.2, POU2F2, SNW1, ASB8, HTRA2, MARVELD2, UQCC2, DUXA, DNASE1L3, EIF5B, TMA7, CCDC43, RAB27A, UPF3A, PLD5, RP11-315D16.2, SNRPB2, LARP1BP1, RP11-462B18.1, TBCA, NTNG1, SDHAF2, PDGFA, HSP90AB6P, DNASE1

Transcription factor: NEUROD1 (neuronal differentiation 1)
